Lichen sclerosis
Homo sapiens, Enrichr library Rare Diseases GeneRIF ARCHS4 Predictions

Set type: genes associated with a disease
Resource: https://www.ncbi.nlm.nih.gov/gene/about-generif

Genes (200):
FHDC1, MOB3C, KRT75, S100A14, ALS2CL, ANXA8L1, PARP14, TNIP3, FAT2, CDKN2B, CMTR1, SOCS1, KLHL21, CYP27B1, GJB5, SQOR, SEMA3F, PI4K2B, IRF7, OAS1, PLCH2, IFIT1, KRT6B, ZDHHC5, CXCL10,
CPA4, TACSTD2, CD40, FGFBP1, LAMB3, MICAL2, PERP, GBP2, KCTD11, SLK, GJB2, SRC, ITPKC, SLC45A3, ZC3H12A, NECTIN1, DTX3L, ARHGEF37, PARP12, PNLIPRP3, TMCC2, AHNAK2, COL7A1, OGFR, PTHLH,
GJB4, ANXA8, HAS3, WNK1, SEC16A, N4BP1, TNS4, MKNK2, PARP10, ITGA6, SFN, LAMC2, TAP1, SAMD9, HELZ2, IFIT2, WDR26, ADAR, IGFL3, C1orf116, ACOD1, TINAGL1, SPSB1, IFFO2, JUP,
MMP10, HR, HIVEP2, OAS2, BCL2L1, LAMA3, MICALL1, SACK1G, TNIP1, LIMK2, SLC6A9, IL1RN, KRT14, NDRG1, EHD1, CLDN1, CERS3, TRIM29, ARTN, CLCA2, ITGB4, KRT6A, PIM3, DSP, CDC42BPG,
PKP1, CNOT12, DHX58, NIPAL4, HERC6, DSC3, GALNT3, USP18, IFI6, SACK1H, PML, GBP1, C22orf23, TNFSF10, DUSP5, SERPINB5, TICAM1, SDC1, PTPN1, SERINC2, DSG3, EPSTI1, FECH, FLNB, KRT15,
LAD1, JAG2, MX2, TMEM63B, IL20RB, RSAD2, TSPO2, KLK5, RNF19B, TRIM25, TP63, CLTB, TNFSF9, PHRF1, TRIP10, KRT16, DSC2, TRIP12, CCL3, EPB42, DDX60, GPR87, ABTB2, MAP2K3, TRAF1,
SOD2, ADGRF4, OAS3, HECTD4, KHNYN, ICAM1, NFKB1, FERMT1, CXCL11, USP12, ISG15, PKP3, CD80, CWH43, BNC1, ANK1, STAT1, RAB35, IL27, OSBP2, SLAMF7, CDH3, KRT17, KRT5, MARK2,
CANT1, NEURL3, GBP4, IFIT3, RNF213, IL15RA, TRIM21, XPO7, TMBIM1, ZNFX1, IFI44, SLC22A23, ITPR3, ENDOD1, SLAMF1, CMPK2, SBNO2, GJB3, CRYBG1, OASL, ITGB6, NFKB2, PFKFB3, CALML3, IFIH1
